Transcription factor: HOXD8 (homeobox D8)
Species: Homo sapiens
Database: TFLink, small-scale evidence

Targets (1):
- HOXD9 (homeobox D9): inferred by curator [TRED]; PMID 17202159
